# negative regulation of BMP signaling pathway

Organism: Homo sapiens
Source: Harmonizome dataset GO Biological Process Annotations 2023
Set type: biological process
Association: gene-biological process associations from curated gene annotations
Measurement: association by literature curation

Any process that stops, prevents, or reduces the frequency, rate or extent of the BMP signaling pathway. (Gene Ontology, GO_0030514)

Genes (44):
NOG, CAPN5, UBE2D3, TNFAIP6, HIPK2, SMAD6, VWC2, CHRDL2, RBPMS2, SKOR2, CHRD, NBL1, SMURF1, CRIM1, LEMD3, CER1, UBE2D1, SMAD7, TMEM53, TRIM33, SMURF2, DAND5, SKIL, SKOR1, SOST,
SKI, FBN1, GREM2, BAMBI, GPR155, FSTL3, SPART, SORL1, CHRDL1, PPARG, GREM1, BMPER, WNT1, DLX1, LRP2, SOSTDC1, VWC2L, NOTCH1, GDF3

Link: http://amigo.geneontology.org/amigo/term/GO_0030514
